Organism: Homo sapiens
Source: Harmonizome dataset Pathway Commons Protein-Protein Interactions
Set type: interacting protein
Association: protein-protein associations from low-throughput or high-throughput protein-protein interaction data
Measurement: association by data aggregation

Genes (740):
MRE11, MED4, SRSF4, EHD1, BRIX1, DDX23, DDX41, SUGT1, TAOK1, EIF2B4, MORF4L2, GTPBP1, HUWE1, LRRC1, MAGED1, MBD3, RALY, PCNT, GAPDH, ELAVL1, RFX5, RNF2, PICALM, PPM1D, RPS6KA4,
RAD18, RAD21, CSK, MAP2K4, TRMT1L, NUDT21, EXOC1, SRP54, SRSF5, NFIC, KPNA1, PTBP2, PRPF40A, CHD1L, CDC20, LENG9, SFI1, RFC3, SQSTM1, NELFCD, AFG2A, EXOC7, HNRNPM, AKAP8L, SREK1,
ARHGEF1, SNRNP70, COPG1, TSG101, CCT2, TRABD, SETX, ADNP, YLPM1, RPS13, ANAPC1, ECT2, LRRC40, ACACA, CDK9, SMC4, DNM1L, OXSR1, EXOSC10, TLN1, THRAP3, COPS5, NSUN5, MYH9, MED12,
PELP1, CDKN2AIP, HDLBP, CCT7, SCAF8, TUFM, INTS8, MAGED2, CLINT1, MTA3, SF3B1, CARD10, GTF3C5, RPS14, WRNIP1, ENAH, FERMT1, CDK3, VPS36, TUBA4A, NUF2, NUCLEOLIN, ORC3, HNF4A, DDX19B,
XPO6, NRG1, ARHGEF6, U2AF1, HNRNPAB, DIDO1, HSPA5, TECR, VIM, AURKA, BID, SMARCE1, USP24, TUBA3E, MTREX, EXOC2, LAS1L, RPL36, DPF2, CDC23, INTS6, SNRPB2, MAP2K2, SMC2, RPL4,
RBBP4, RAVER1, RPL22, SCYL2, AQR, RPS3, FEN1, ARAP1, SYMPK, ARF4, VPS33B, HSPA12A, ANLN, CNOT1, METTL13, DOCK8, RAF1, STAG1, TRAP1, PABPN1, DDX42, BUB3, HNRNPK, INTS1, CPNE3,
KANSL1, PSMC1, SNX12, TIAL1, HAUS5, UBE2S, ATM, COPG2, TOX4, SEC23A, SNRPD3, RAE1, NR2C2, HLTF, AP3B1, GNAS, TUBB3, SMC3, MSH2, DRG1, RHOT1, WIZ, SPTAN1, RPS19, PSME1,
ARHGEF2, VKORC1, RPL8, SF3A3, NIPBL, STK24, BRD4, RPLP0, POLR2E, RBM15, BUB1, EIF4A3, YY1, GNB3, RAD50, UBE2M, GSDME, SRRM1, GATAD2A, TUBG1, PFKM, VPS33A, PSMC6, TAF9, POLR2A,
USP39, PWP1, PARP4, INTS3, WAPL, RBM4, TUBB, PCBP2, WDR18, PKN2, STAT3, CHD7, SMARCAD1, CHERP, HSP90AB1, NCAPH, RBM17, LRRC47, EIF4G2, NPM1, CCT6A, COPB1, EEF1A1, SMARCB1, CCNT1,
SART1, DNM2, DEPDC7, HNRNPA0, NDC80, CPSF4, THOC1, HNRNPU, ATAD3A, RPS6KB2, HSPD1, TRAFD1, SPEN, LRWD1, ELF2, UBN1, EXOC3, PUM2, DYNC1LI2, RIOK1, EIF3G, PURA, LIMS1, RXRB, EBNA1BP2,
HNRNPA1, EIF3L, RBMX, SCRIB, LMO7, BRD2, CDIPT, COPS6, CCT4, DDX46, NUP155, STAG2, RPL3, EXOC5, NELFB, PPP1CA, FAF1, SNRPD1, IPO7, THAP1, SRP19, SRSF11, MAP7, EIF2D, XPO5,
PSTPIP2, CNOT3, EIF3E, COPB2, HACL2, LONP1, CAND1, PAK4, DHX9, DDB1, PIK3R4, PAK1, RPL24, DDX39B, RNF130, UBE2N, SEC31B, SNX2, MVP, HNRNPA3, AFG2B, AP1B1, ANAPC7, ACTR1A, POLR2B,
RING1, RIF1, CCT3, PRPF8, PNKD, PSMD1, ACTL6A, SFPQ, INTS13, CSTF3, IPO5, KDM1A, ABCF1, MYBBP1A, DDX39A, HSP90AA1, DOCK5, TUBB1, BABAM1, EIF2S3, TRIM28, BAZ1A, PPP2R1A, AKAP8, KMT2D,
TUBGCP3, STAB1, EPS8L2, HDAC2, RFC4, SF3A2, PLRG1, SPTBN1, RNF17, GTF3C2, HNRNPH1, PSMC3, SDF4, GULP1, FUBP1, CHD3, ABCE1, SRRM2, SMCHD1, POLR3D, KPNB1, NCOR1, INTS12, OLA1, LDLRAP1,
NCOR2, SEH1L, TRIM21, ARFGEF2, CDC73, HNRNPR, FANCI, SEC24C, KIF4A, PTBP1, RFC2, USP48, SSR1, EXOC4, TMOD3, PFKP, MORF4L1, NCAPG, CWC15, TPX2, PDCD6IP, WDR5, TUBA1C, DOCK1, CAPG,
RPL13, KTI12, EHD4, SUMO1, TAF12, YEATS4, SMARCA5, PRPF6, PNN, ERAL1, SMARCC1, MATR3, SEC23B, UBC, NFKB2, ILK, ZNF638, PRP4K, RPL23A, COXFA4, EIF5B, HNRNPF, SF3B4, UMPS, VPS51,
NCAPD2, BCAS2, SRP68, ATP2A2, LIMS2, NBN, ILF2, KIF21A, HELLS, ATR, PSMD2, PLK1, CDC27, SNRNP40, TCP1, PDLIM7, RPS18, GSPT1, RFC5, MED12L, SMC1A, COPS3, NIBAN2, NUP93, TUBGCP4,
UBE2Q1, SEPTIN7, SNRPA, HIC2, WDR6, SUPV3L1, HSPA6, MED16, EPB41L3, PABPC1, BCL7C, NUP153, PSMC2, RPS25, EXOSC6, PPFIA1, PSMD12, HBS1L, RBM45, MSH6, RPL19, CNOT12, GEMIN4, YWHAE, LUC7L2,
TARDBP, ETV6, MAGEE2, HAUS7, YBX3, WDR33, ZNF568, PAXIP1, ROCK2, CUL1, RNF32-DT, CDK12, NUP107, TRUB1, RFX1, SENP3, CTNND1, TNPO1, CAD, HTATSF1, UBL4A, ZBTB7C, RBBP7, PSMD11, EIF2S1,
SF3B2, TRRAP, NAT10, FYTTD1, CNOT10, EIF3I, SHOC2, CHEK1, EPPK1, DSP, U2SURP, KIF27, DDX21, NR2F2, ILF3, ATRX, GTF3C3, EDC4, RUVBL1, TIMM50, KPNA2, GEMIN6, UBA5, SSUH2, PKP3,
DDX3X, PSMD3, CLP1, POGZ, DMAP1, DDX47, ANXA7, SNRNP200, EWSR1, HNRNPA2B1, PLEC, TUBGCP2, CLASP1, DOCK2, IK, SF3B3, BTAF1, TWF1, NR2F6, GOLGB1, TAF15, PUF60, CCNB1, EIF4A2, LMNA,
RBM10, VASP, STUB1, RBM39, NSF, SRSF6, MTA2, SNAPC4, TMPO, SNRPA1, ITPK1, PSMC4, SRP72, TPR, MDN1, NF1, HSP90B1, ANAPC2, SF3A1, FASN, ARFIP1, IPO9, NONO, PCBP1, TUBB4B,
RBM14, PPP2R1B, SRSF2, CSE1L, ETF1, DDX1, COPA, DCTN2, CCT5, RHOT2, RPL12, DNAJC13, RBM7, DIAPH3, TLN2, SHROOM3, PRKAG1, POLD1, EIF2S2, ZNF326, MELK, SNUPN, SEPTIN9, ARCN1, HIRA,
TNFAIP2, HSPA8, ERCC6L, DIAPH1, BLM, RUVBL2, XRN2, DTYMK, DYNC1H1, PSMD13, GTF3C1, DNAJA1, DCTN1, LPCAT1, MAD1L1, SHC1, MARK2, CDK1, RPL31, IRS4, HSPB1, ARF5, PUM1, SND1, PRCC,
PSMC5, MACF1, APBB1IP, SNW1, FANCD2, CTTN, NUDC, BCLAF1, PELO, EFTUD2, DHX15, SMARCD1, CDC5L, ABCF3, PHGDH, CDC16, KIF2C, SMARCA2, PRPF3, CTNNA1, AHNAK, TBL1XR1, POLR1C, SYNCRIP, DDX19A,
RANBP2, GATAD2B, POLR3E, FUS, RTCB, EIF3B, DHX8, CAPZA1, BZW1, DDX6, CHD4, DYNC1LI1, PARP1, FHOD1, MPP2, EIF3H, GTF3C4, SUPT16H, SEC61A1, ORC2, PRPF19, TANC2, SCO2, FIP1L1, VRK1,
AURKB, AIFM1, API5, ELP1, SRSF7, ERCC1, HNRNPD, CLN6, CCT8, GPS2, U2AF2, BUB1B, RACGAP1, TTK, ACTB, TAF5L, RSU1, CNNM3, YTHDC2, DPM1, CPSF1, EEFSEC, PTBP3, MLH1, G3BP2,
PBRM1, TRIP12, CHD8, TRIP13, USO1, RANGAP1, EHMT1, DDX17, BRD8, BZW2, ARGLU1, XRCC6, SMARCC2, KHDRBS1, GTF2I, MYO15B, CPSF3, POLE, CKAP5, HNRNPC, KIFBP, SIN3A, EIF4A1, KIF11, MAP2K7,
ANXA11, UPF1, SRSF1, ARID1A, UPF2, MLKL, GTPBP4, NUP37, NACC1, GLUD1, NOLC1, DDX5, SRSF3, HDAC1, PCF11, IQGAP1, RBBP5, THOC2, BRD7, GMPS, ACTR2, PRKDC, NDUFS3, RCOR1, RPL7A,
GNA14, HIP1R, KNL1, USP10, SNRPE, CPSF2, SMN2, UCHL5, CPSF7, MAP2K3, PARVA, GCN1, UNC45A, ACIN1, ZC3HC1

Gene set: PARVB
parvin, beta. This gene encodes a member of the parvin family of actin-binding proteins, which play a role in cytoskeleton organization and cell adhesion. These proteins are associated with focal contacts and contain calponin homology domains that bind to actin filaments. This family member binds to alphaPIX and alpha-actinin, and it can inhibit the activity of integrin-linked kinase. This protein also functions in tumor suppression. Alternative splicing of this gene results in multiple transcript variants. [provided by RefSeq, Aug 2011] (NCBI Entrez Gene Database, 29780)
Link: http://www.ncbi.nlm.nih.gov/gene/29780
